# ZNF264 (zinc finger protein 264)

Organism: Homo sapiens
Source: ChEA3 tissue library, retina
Content: genes co-expressed with the factor in samples of this tissue

Co-expressed genes (300):
ZNF568, ZNF780A, ZFP14, ZNF570, ZNF546, BCLAF3, ZNF549, ZNF791, ZNF814, CDKL5, ZNF529, EFCAB6, ZNF426, NAPG, WDR31, AMN1, ZNF347, ZNF701, MCF2L2, ZNF557, ZNF470, LRRC57, ZNF225, TCEANC, ZNF562,
BCAS3, ZNF585B, ZNF490, ZNF493, CCDC148, ZNF790, ZNF283, ZNF480, NEGR1, ZNF649, ZNF555, SPEF2, ZNF578, ZNF429, GPR137C, ZNF430, CLEC16A, ZNF573, TFIP11, LRIG2, LYRM7, POFUT3, ZNF44, ZNF8, XPNPEP3,
ZNF626, DNAL1, ZNF333, DNAH9, ZNF583, ZNF506, ZNF585A, ZNF442, ZNF587, RGPD6, ZNF383, DNAAF4, ZNF224, FGGY, TBC1D32, HYDIN, ZNF674, TEX9, PTH2R, MPV17L, ZNF788P, LINS1, ZNF765, PXMP4, AK9,
THUMPD1, CTD-2245F17.3, VPS53, CAPS2, ZNF527, ZDHHC15, CDKL3, ZNF793, ZNF70, UNC80, SBSPON, ZNF234, GABPB2, CFAP221, FTO, ZNF101, TAF1, PKHD1, CCDC91, ZNF542P, CEP43, FBXL20, ZNF382, ZNF439, ZNF28,
ZNF717, KPNA5, METTL25, ZNF829, ZNF840P, ZNF780B, DNAH6, HINFP, HYCC2, TAF8, RPS6KA5, DYRK1A, MTO1, HEMK2, SCD5, GAN, USP33, SCAND2P, PPM1K, RNF115, CSMD1, EIF4ENIF1, ZNF766, ATP9B, PRDM5,
ALDH2, ZNF471, STK33, ADAM32, STXBP4, ZNF37A, COL28A1, STK3, IGFL4, SLC7A14, DNAI4, FLT1, LRRC37A3, CHURC1, GLDN, CCDC180, RP11-568K15.1, TRGV9, CALB1, GOSR1, TPM3P9, NEDD4, ABCA13, ABCA9, ATE1,
ZNF441, FER, CECR7, TTC39B, INTU, SFXN5, ZNF616, WBP2NL, ZSCAN30, PIK3C3, XKR9, SNIP1, BLOC1S6, SLC9C2, CSTPP1, RP11-111M22.2, ZNF26, ARIH1, RP13-726E6.2, CCDC171, VPS13B, WDPCP, RGS1, KCNC4, WHAMMP3,
GARRE1, ABCA6, MIPOL1, GOLGA2P5, CRLF3, ZNF571, ABHD12B, CCDC144BP, ZNF844, ZNF624, DMAC2L, KIAA1328, PPARA, ZNF613, ACADSB, ARHGAP26, USP32P1, USP54, TLR7, ZNF543, AP4S1, ODF2L, ZNF136, ARHGEF9, ZNF226,
WDR89, RFTN2, RPS6KA6, C22orf39, ZNF385C, RPAP2, CCDC30, SZT2, ZNF445, KRABD5, LARGE1, INPP5B, TMEM45A, BRWD1, WDR7, SEL1L2, CYB5R5, C12orf76, FAM228B, FAM241A, FUT3, RP11-515E23.1, ZNF19, FRK, SEC14L6,
HLA-DQA1, REL, ZNF813, LRTOMT, SOD2, ASTN2, FGF13, SFI1, ATXN3, CFLAR, ORC4, LRRC37A2, KATNAL2, ZNF200, WNK3, GABRB2, FBXO15, WHAMMP2, USP8, NELL1, CFAP69, ASB3, AKR1B15, ZNF100, KSR2,
SLC35E3, TMEM220, CYP46A1, DGKB, CYB5R4, MACROD2, FCRL5, EFCAB12, ZNF230, HELB, ZNF114, MYOM3, AC007875.2, CCDC125, METTL6, CTD-2554C21.2, APOL4, TTC34, CDH26, RP11-124L9.2, DDX25, DACT3, ANKRD26P1, C12orf60, CACNB4,
WDR93, TBC1D8B, C15orf40, BDH1, MUC17, CCDC66, MTND5P9, SFTPB, MTND5P13, AGBL4, KLRD1, GADL1, CFAP54, KLF8, FSIP2, CCDC144A, RIC3, SULT1C5P, CRYBB2P1, ATP1A4, LCLAT1, NTRK3, RPL23AP82, RP11-52B19.10, ZNF836
